Organism: Homo sapiens
Source: CellMarker 2.0
Tissue: Pancreas
Condition: Pancreatic Ductal Adenocarcinoma

Marker genes (2):
- XCR1 (X-C motif chemokine receptor 1): experiment (PMID 33986743)
- BTLA (B and T lymphocyte associated): experiment (PMID 33986743)

Cell type: Conventional dendritic cell 1(cDC1), Pancreas, Pancreatic Ductal Adenocarcinoma
Papers: Identification, Validation, and Utilization of Immune Cells in Pancreatic Ductal Adenocarcinoma Based on Marker Genes. Frontiers in immunology 2021 (PMID 33986743)
